# GOBP_POSITIVE_REGULATION_OF_RESPONSE_TO_TUMOR_CELL

Organism: Mus musculus
Source: MSigDB 2026.2.Mm, GO biological process

positive regulation of response to tumor cell

Members (25):
Xcl1 Crtam Klhl22 Prf1 Ufl1 Il12a Slc22a13 Pvr Ywhag Hrg Hspd1 Cd160 Mr1 Il12b Gzmb Cd24a Gsdme Nectin2 Cd226 Fbxo38 Prkaa1 Klrk1 Gzmc Cd40lg Ulbp1

Exact source: GO:0002836
